# cellular response to estradiol stimulus

Organism: Homo sapiens
Source: Gene Ontology annotations
Aspect: biological process
Evidence codes: IBA biological aspect of ancestor; IDA direct assay; IEA electronic annotation; IEP expression pattern; IMP mutant phenotype; ISS sequence or structural similarity

Any process that results in a change in state or activity of a cell (in terms of movement, secretion, enzyme production, gene expression, etc.) as a result of stimulus by estradiol, a C18 steroid hormone hydroxylated at C3 and C17 that acts as a potent estrogen.

Genes annotated directly (18):
- CCDC62 (coiled-coil domain containing 62): involved in, IDA (occurs in prostate stromal cell) PMID:18563714; IDA PMID:19126643
- CRHBP (corticotropin releasing hormone binding protein): involved in, IDA PMID:15345745; IEA
- EGFR (epidermal growth factor receptor): involved in, IDA PMID:20551055
- ESR1 (estrogen receptor 1): involved in, IDA PMID:12535528; IDA PMID:15831516; ISS; IEA
- ESR2 (estrogen receptor 2): involved in, IDA PMID:24033289; IEA
- GPER1 (G protein-coupled estrogen receptor 1): involved in, IDA PMID:15539556; IDA PMID:15705806; IDA PMID:19931550; IDA PMID:20551055; 6 more
- H2AZ1 (H2A.Z variant histone 1): involved in, IMP PMID:23637611
- KAT5 (lysine acetyltransferase 5): involved in, IDA PMID:23637611
- LCOR (ligand dependent nuclear receptor corepressor): involved in, IDA PMID:12535528
- MIMS2 (mitochondrial inner membrane structural 2): involved in, IDA PMID:26968549
- NCOA3 (nuclear receptor coactivator 3): involved in, IDA PMID:15831516
- NRIP1 (nuclear receptor interacting protein 1): involved in, IDA PMID:15831516; IBA
- POU4F2 (POU class 4 homeobox 2): involved in, ISS
- RUVBL2 (RuvB like AAA ATPase 2): involved in, IMP PMID:23637611
- SFRP1 (secreted frizzled related protein 1): involved in, IEP PMID:11932307
- SSTR1 (somatostatin receptor 1): involved in, IBA; IEA
- SSTR2 (somatostatin receptor 2): involved in, IBA
- ZNF703 (zinc finger protein 703): involved in, IDA PMID:21328542

Genes annotated directly: involved in, IEA (12):
AIFM1 CARTPT CCNA2 CFLAR DDX18 HNRNPD IL10 ITGA2 KIF18A MMP2 PPP1R9B SRD5A1

Genes annotated directly: involved in, ISS; IEA (4):
MYOD1 MYOG POU4F1 RAMP3

Identifier: GO:0071392
Synonyms: cellular response to E2 stimulus
Parent terms: is a response to estradiol; is a cellular response to lipid; is a cellular response to oxygen-containing compound
